Organism: Homo sapiens
Source: miEAA, miRPathDB GO Biological process mature

microRNAs (4):
hsa-let-7g-3p, hsa-miR-200a-3p, hsa-miR-214-3p, hsa-miR-223-3p

microRNA set: positive regulation of execution phase of apoptosis
